Organism: Xenopus tropicalis
Source: Gene Ontology annotations
Aspect: biological process
Evidence codes: IBA biological aspect of ancestor

Genes annotated directly (1):
- vnn1 (vanin 1): involved in, IBA

GO term: pantothenate metabolic process
The chemical reactions and pathways involving pantothenate, the anion of pantothenic acid, the amide of beta-alanine and pantoic acid. It is a B complex vitamin that is a constituent of coenzyme A and is distributed ubiquitously in foods.
Identifier: GO:0015939
Synonyms: pantothenate metabolism; vitamin B5 metabolic process; vitamin B5 metabolism
Parent terms: is a modified amino acid metabolic process; is a monocarboxylic acid metabolic process
